signal peptidase complex
Macaca mulatta, Gene Ontology annotations

A protein complex that is located in the endoplasmic reticulum membrane and cleaves the signal sequence from precursor proteins following their transport out of the cytoplasmic space.

Identifier: GO:0005787
Parent terms: is a membrane protein complex; is a endoplasmic reticulum protein-containing complex; is a serine-type endopeptidase complex; part of endoplasmic reticulum membrane
Aspect: cellular component
Evidence codes: IBA biological aspect of ancestor; IEA electronic annotation

Genes annotated directly (7):
- LOC707684 (signal peptidase complex subunit 2): part of, IEA
- SEC11C (SEC11 homolog C, signal peptidase complex subunit): part of, IEA; IBA
- SPCS1 (signal peptidase complex subunit 1): part of, IBA; IEA
- SPCS3 (signal peptidase complex subunit 3): part of, IEA; IBA
- SEC11A (SEC11 homolog A, signal peptidase complex subunit): part of, IBA; IEA
- SPCS2 (signal peptidase complex subunit 2): part of, IEA; IBA
- LOC696079 (signal peptidase complex catalytic subunit SEC11A-like): part of, IBA; IEA
